Organism: Aspergillus nidulans FGSC A4
Source: Gene Ontology annotations
Aspect: molecular function
Evidence codes: IBA biological aspect of ancestor; IEA electronic annotation

Genes annotated directly (2):
- ANIA_00066: enables, IEA
- ANIA_06254 (protein dicA): enables, IBA

GO term: oxaloacetate transmembrane transporter activity
Enables the transfer of oxaloacetate, the anion of oxobutanedioic acid, from one side of a membrane to the other.
Identifier: GO:0015131
Parent terms: is a C4-dicarboxylate transmembrane transporter activity
